Organism: Rattus norvegicus
Source: Rat Genome Database disease ontology annotations
Evidence codes: ISO sequence orthology

Genes annotated directly (13):
- Ash1l (ASH1 like histone lysine methyltransferase): ISO from ClinVar
- Atp7a (ATPase copper transporting alpha): ISO from ClinVar PMID:28492532
- Mylk (myosin light chain kinase): ISO from ClinVar PMID:25741868
- Phactr1 (phosphatase and actin regulator 1): susceptibility, ISO PMID:25420145
- Flna (filamin A): ISO from ClinVar PMID:25741868
- Chrnb2 (cholinergic receptor nicotinic beta 2 subunit): ISO from ClinVar PMID:26467025
- Tgfbr1 (transforming growth factor, beta receptor 1): ISO from ClinVar PMID:23064905
- Col3a1 (collagen type III alpha 1 chain): ISO from ClinVar PMID:17576681
- Gata5 (GATA binding protein 5): ISO from ClinVar PMID:28492532
- Hnrnpu (heterogeneous nuclear ribonucleoprotein U): ISO from ClinVar
- Tgfbr2 (transforming growth factor, beta receptor 2): ISO from ClinVar PMID:25741868
- Scn4a (sodium voltage-gated channel alpha subunit 4): ISO from ClinVar PMID:1310898
- Fbn1 (fibrillin 1): ISO from ClinVar PMID:25741868

Disease: ARTERIAL DISSECTION
Identifier: DOID:9001528
Parent terms: is a artery disease
